# normal cellular sulfur level

Organism: Schizosaccharomyces pombe
Source: PomBase single-locus phenotype annotations

A cell phenotype observed in the vegetative growth phase of the life cycle in which the amount of sulfur measured in a cell is normal (i.e. indistinguishable from wild type).

Genes whose perturbation gives this phenotype (4):
- zhf1 (ER zinc importer, CDF family, Zhf1): zhf1delta (deletion, Substance quantification) PMID:18637840
- zip2 (zinc transporter): zip2delta (deletion, Substance quantification) PMID:18637840
- zip3 (ZIP zinc transporter 1): zip3delta (deletion, Substance quantification) PMID:18637840
- zrt1 (high-affinity Zn(2+) transporter Zrt1): zrt1delta (deletion, Substance quantification) PMID:18637840

Identifier: FYPO:0001544
Synonyms: normal cellular sulfur level during vegetative growth; normal cellular sulphur level
Parent terms: is a normal level of substance in cell during vegetative growth
